GO term: 2-iminopropanoate deaminase activity
Species: Rattus norvegicus
Database: Gene Ontology annotations
Description: Catalysis of the reaction: 2-iminopropanoate + H2O = NH4+ + pyruvate.
Identifier: GO:0120243
Parent terms: is a 2-iminobutanoate/2-iminopropanoate deaminase activity
Aspect: molecular function
Evidence codes: IEA electronic annotation; ISO sequence orthology; ISS sequence or structural similarity

Genes annotated directly (1):
- Rida (reactive intermediate imine deaminase A): enables, ISS; IEA; ISO
